Organism: Homo sapiens
Source: miEAA, miRWalk GO mature

microRNAs (2):
hsa-miR-26b-5p, hsa-miR-335-5p

microRNA set: GO0055075 potassium ion homeostasis
